5'-3' exonuclease activity
Homo sapiens, Harmonizome dataset GO Molecular Function Annotations 2023

Catalysis of the hydrolysis of ester linkages within nucleic acids by removing nucleotide residues from the 5' end. (Gene Ontology, GO_0008409)

Link: http://amigo.geneontology.org/amigo/term/GO:0008409
Set type: molecular function
Association: gene-molecular function associations from curated gene annotations
Measurement: association by literature curation

Genes (14):
CPSF3, DCLRE1A, DCLRE1B, DCLRE1C, DCP2, DXO, EXO1, EXOG, FEN1, FSCN1, MRE11, TRIR, XRN1, XRN2
